Gene list: Cargo trafficking to the periciliary membrane
Species: Homo sapiens
Database: Harmonizome dataset Reactome Pathways 2024
Link: https://reactome.org/PathwayBrowser/#/R-HSA-5620920
Set type: pathway
Association: protein-pathway associations from curated pathways
Measurement: association by literature curation

Genes (51):
EXOC2, EXOC5, PDE6D, CNGA4, ARL6, BBS4, ARL3, CCT2, EXOC1, MCHR1, RAB11FIP3, TTC8, RAB11A, SMO, BBS5, RHO, BBIP1, EXOC6, BBS2, PKD1, ASAP1, BBS9, TCP1, CNGA2, EXOC7,
PKD2, EXOC4, LZTFL1, EXOC3, RAB8A, CCT8, BBS1, BBS12, EXOC8, BBS10, SSTR3, ARL13B, INPP5E, CCT5, RP2, BBS7, ARF4, CNGB1, MKKS, CYS1, GBF1, UNC119B, RAB3IP, NPHP3, CCT3,
CCT4
